Organism: Homo sapiens
Source: Harmonizome dataset CTD Gene-Chemical Interactions
Set type: chemical
Association: gene-chemical associations by manual literature curation
Measurement: association by literature curation

Genes (61):
- ABL1 (ABL proto-oncogene 1, non-receptor tyrosine kinase)
- ABL2 (ABL proto-oncogene 2, non-receptor tyrosine kinase)
- AKT1 (AKT serine/threonine kinase 1)
- BCR (BCR activator of RhoGEF and GTPase)
- BLK (BLK proto-oncogene, Src family tyrosine kinase)
- BMX (BMX non-receptor tyrosine kinase)
- BRAF (B-Raf proto-oncogene, serine/threonine kinase)
- CRKL (CRK like proto-oncogene, adaptor protein)
- CSF1R (colony stimulating factor 1 receptor)
- CSK (C-terminal Src kinase)
- DDR2 (discoidin domain receptor tyrosine kinase 2)
- EGFR (epidermal growth factor receptor)
- EPHA1 (EPH receptor A1)
- EPHA2 (EPH receptor A2)
- EPHA3 (EPH receptor A3)
- EPHA4 (EPH receptor A4)
- EPHA5 (EPH receptor A5)
- EPHA7 (EPH receptor A7)
- EPHA8 (EPH receptor A8)
- EPHB1 (EPH receptor B1)
- EPHB2 (EPH receptor B2)
- EPHB3 (EPH receptor B3)
- EPHB4 (EPH receptor B4)
- ERBB4 (erb-b2 receptor tyrosine kinase 4)
- FGFR1 (fibroblast growth factor receptor 1)
- FGFR2 (fibroblast growth factor receptor 2)
- FGFR3 (fibroblast growth factor receptor 3)
- FGFR4 (fibroblast growth factor receptor 4)
- FGR (FGR proto-oncogene, Src family tyrosine kinase)
- FLT1 (fms related receptor tyrosine kinase 1)
- FLT3 (fms related receptor tyrosine kinase 3)
- FLT4 (fms related receptor tyrosine kinase 4)
- FRK (fyn related Src family tyrosine kinase)
- FYN (FYN proto-oncogene, Src family tyrosine kinase)
- HCK (HCK proto-oncogene, Src family tyrosine kinase)
- JAK1 (Janus kinase 1)
- JAK2 (Janus kinase 2)
- JAK3 (Janus kinase 3)
- KDR (kinase insert domain receptor)
- KIT (KIT proto-oncogene, receptor tyrosine kinase)
- LCK (LCK proto-oncogene, Src family tyrosine kinase)
- LMNA (lamin A/C)
- LYN (LYN proto-oncogene, Src family tyrosine kinase)
- MAPK1 (mitogen-activated protein kinase 1)
- MAPK3 (mitogen-activated protein kinase 3)
- MCL1 (MCL1 apoptosis regulator, BCL2 family member)
- NTRK1 (neurotrophic receptor tyrosine kinase 1)
- NTRK2 (neurotrophic receptor tyrosine kinase 2)
- NTRK3 (neurotrophic receptor tyrosine kinase 3)
- PARP1 (poly(ADP-ribose) polymerase 1)
- PDGFRA (platelet derived growth factor receptor alpha)
- PDGFRB (platelet derived growth factor receptor beta)
- PTK2B (protein tyrosine kinase 2 beta)
- PTK6 (protein tyrosine kinase 6)
- RET (ret proto-oncogene)
- SRC (SRC proto-oncogene, non-receptor tyrosine kinase)
- STAT5A (signal transducer and activator of transcription 5A)
- TEK (TEK receptor tyrosine kinase)
- TNNI3 (troponin I3, cardiac type)
- TYK2 (tyrosine kinase 2)
- YES1 (YES proto-oncogene 1, Src family tyrosine kinase)

Gene set: ponatinib
A benzamide obtained by the formal condensation of the carboxy group of 3-(imidazo[1,2-b]pyridazin-3-ylethynyl)-4-methylbenzoic acid with the anilino group of 4-[(4-methylpiperazin-1-yl)methyl]-3-(trifluoromethyl)aniline. (Chemical Entities of Biological Interest Ontology, CHEBI_78543)
Link: http://ctdbase.org/detail.go?type=chem&acc=C545373
